Organism: Drosophila melanogaster
Source: Gene Ontology annotations
Aspect: molecular function
Evidence codes: IBA biological aspect of ancestor; IDA direct assay; IEA electronic annotation; IGI genetic interaction; IMP mutant phenotype; TAS traceable author statement

Genes annotated directly (10):
- bcd (bicoid): enables, IGI with eIF4EHP PMID:15882623
- brat (brain tumor): enables, IMP PMID:11274060; IBA
- cup (cup): enables, TAS PMID:36951092; IMP (has input osk) PMID:37553798
- eIF4E6: enables, TAS PMID:15922571
- eIF4EHP: enables, IGI with bcd PMID:15882623
- Hrb27C (Heterogeneous nuclear ribonucleoprotein at 27C): enables, IMP PMID:29635389
- Paip2 (polyA-binding protein interacting protein 2): enables, IBA
- Rbp4 (RNA-binding protein 4): enables, IDA (has input CycB) PMID:26443637
- smg (smaug): enables, IDA PMID:10488336; TAS PMID:11700288; IEA
- Thor (thor): enables, IBA

Further genes annotated to more specific terms (19):
- CG15236 (uncharacterized protein)
- Fmr1 (Fragile X messenger ribonucleoprotein 1)
- orb2 (orb2)
- bam (bag of marbles)
- CG6923 (uncharacterized protein)
- PAN2 (Poly(A)-binding protein-dependent poly(A) ribonuclease 2)
- Tis11 (Tis11 zinc finger protein)
- CG7029 (uncharacterized protein)
- me31B (maternal expression at 31B)
- AGO1 (Argonaute-1)
- bgcn (benign gonial cell neoplasm)
- heph (hephaestus)
- elav (embryonic lethal abnormal vision)
- Unr (Upstream of N-ras)
- Sxl (Sex lethal)
- orb (oo18 RNA-binding protein)
- Gyf (Gigyf)
- msi (musashi)
- pum (pumilio)

GO term: translation repressor activity
Antagonizes ribosome-mediated translation of mRNA into a polypeptide.
Identifier: GO:0030371
Parent terms: is a translation regulator activity
Child terms with annotated genes: mRNA regulatory element binding translation repressor activity (21); small RNA binding translational repressor activity (1)
